liver disease
Xenopus tropicalis, Alliance of Genome Resources disease annotations

Pathological processes of the LIVER.

Identifier: DOID:409
Synonyms: disorder of liver; hepatic disorder; liver diseases; Liver Dysfunction; Liver Dysfunctions
Parent terms: is a endocrine system disease; is a hepatobiliary disease
Child terms with annotated genes: glycogen storage disease IX (4); tyrosinemia type II (1); polycystic liver disease (9); renal-hepatic-pancreatic dysplasia (2); immunodeficiency 90 (1); alcohol-associated liver disease (158); craniofaciocardiohepatic syndrome (4); mitochondrial DNA depletion syndrome 6 (4); immunoglobulin light chain amyloidosis (4); COACH syndrome (3); hepatorenal syndrome (1); alveolar echinococcosis (4); alpha 1-antitrypsin deficiency (8); clonorchiasis (2); opisthorchiasis (1); cystic echinococcosis (3); intrahepatic cholestasis (120); hepatitis (222); hepatic vascular disease (84); glycogen storage disease VI (1); liver cirrhosis (372); Wilson disease (8); hepatopulmonary syndrome (8); Parasitic Liver Diseases (6); Hepatic Insufficiency (25); Hepatic Porphyrias (39); Liver Neoplasms (510); Liver Injury (2); Zellweger syndrome (17); visceral leishmaniasis (17); steatotic liver disease (288)
Further genes annotated only to more specific terms: 868
Evidence codes: IEA electronic annotation

Associated genes (270):
- abcb11.2: implicated via orthology, IEA based on ABCB11 (Hsa)
- abcc2: implicated via orthology, IEA based on ABCC2 (Hsa) | marker via orthology, IEA based on ABCC2 (Hsa)
- abcg2: marker via orthology, IEA based on Abcg2 (Rno)
- ace: marker via orthology, IEA based on Ace (Rno)
- acta2: marker via orthology, IEA based on Acta2 (Rno)
- actb: marker via orthology, IEA based on Actb (Rno)
- ada: marker via orthology, IEA based on Ada (Rno)
- ada.2: marker via orthology, IEA based on Ada (Rno)
- adipoq: implicated via orthology, IEA based on Adipoq (Rno)
- adipor2 (adiponectin receptor 2): marker via orthology, IEA based on Adipor2 (Rno)
- adm: marker via orthology, IEA based on Adm (Rno) | implicated via orthology, IEA based on ADM (Hsa)
- adrb2: marker via orthology, IEA based on Adrb2 (Rno)
- ahr: marker via orthology, IEA based on Ahr (Rno)
- ak4: marker via orthology, IEA based on Ak4 (Rno)
- alad: marker via orthology, IEA based on Alad (Rno)
- aldh2: implicated via orthology, IEA based on ALDH2 (Hsa) | marker via orthology, IEA based on Aldh2 (Rno)
- apoh: marker via orthology, IEA based on Apoh (Rno)
- arg1: marker via orthology, IEA based on Arg1 (Rno)
- asl: marker via orthology, IEA based on Asl (Rno)
- ass1: marker via orthology, IEA based on Ass1 (Rno)
- atp5f1a: marker via orthology, IEA based on Atp5f1a (Rno)
- atp5f1b: marker via orthology, IEA based on Atp5f1b (Rno)
- atp5pf (ATP synthase peripheral stalk subunit F6): marker via orthology, IEA based on Atp5pf (Rno)
- atp7b: implicated via orthology, IEA based on Atp7b (Rno)
- avp: implicated via orthology, IEA based on AVP (Hsa)
- azgp1 (provisional): implicated via orthology, IEA based on HFE (Hsa)
- bad: implicated via orthology, IEA based on Bad (Rno)
- bax (BCL2-associated X protein): marker via orthology, IEA based on Bax (Rno)
- bcl2: marker via orthology, IEA based on Bcl2 (Rno)
- bcl2l1: marker via orthology, IEA based on Bcl2l1 (Rno)
- bid: implicated via orthology, IEA based on Bid (Rno)
- bpi: marker via orthology, IEA based on Lbp (Rno) | implicated via orthology, IEA based on Lbp (Rno)
- bpi5: marker via orthology, IEA based on Lbp (Rno) | implicated via orthology, IEA based on Lbp (Rno)
- bpil: marker via orthology, IEA based on Lbp (Rno) | implicated via orthology, IEA based on Lbp (Rno)
- c3: marker via orthology, IEA based on C3 (Rno)
- cabp1: marker via orthology, IEA based on Cabp1 (Rno)
- casp1: marker via orthology, IEA based on Casp12 (Rno)
- casp10: marker via orthology, IEA based on Casp8 (Rno)
- casp3.2: marker via orthology, IEA based on Casp3 (Rno)
- casp8: marker via orthology, IEA based on Casp8 (Rno)
- casp9: marker via orthology, IEA based on Casp9 (Rno)
- cast: marker via orthology, IEA based on Cast (Rno)
- cat: marker via orthology, IEA based on Cat (Rno)
- cat.2 (catalase, gene 2): marker via orthology, IEA based on Cat (Rno)
- cat.3: marker via orthology, IEA based on Cat (Rno)
- ccdc47: implicated via orthology, IEA based on CCDC47 (Hsa)
- ccr2: implicated via orthology, IEA based on Ccr5 (Rno)
- cd14: implicated via orthology, IEA based on Cd14 (Rno)
- cd40: implicated via orthology, IEA based on Cd40 (Rno)
- cdknx: marker via orthology, IEA based on Cdkn1c (Rno)
- cfh: marker via orthology, IEA based on Cfh (Rno) | implicated via orthology, IEA based on CFH (Hsa)
- cfhr5: marker via orthology, IEA based on Cfh (Rno)
- cftr: implicated via orthology, IEA based on CFTR (Hsa)
- comt: marker via orthology, IEA based on Comt (Rno)
- comt.2: marker via orthology, IEA based on Comt (Rno)
- cpb2: marker via orthology, IEA based on Cpb2 (Rno)
- cpox: implicated via orthology, IEA based on CPOX (Hsa) | marker via orthology, IEA based on Cpox (Rno)
- cps1: marker via orthology, IEA based on Cps1 (Rno)
- cpt1a: marker via orthology, IEA based on Cpt1a (Rno)
- cs: implicated via orthology, IEA based on Cs (Rno)
- csf3: implicated via orthology, IEA based on CSF3 (Hsa)
- cxcl2: marker via orthology, IEA based on CXCL8 (Hsa) | implicated via orthology, IEA based on Cxcl1 (Rno)
- cxcl8a: marker via orthology, IEA based on CXCL8 (Hsa)
- cxcl8a.2: marker via orthology, IEA based on CXCL8 (Hsa)
- cxcl8b.2: marker via orthology, IEA based on CXCL8 (Hsa)
- cyp1a1: marker via orthology, IEA based on Cyp1a1 (Rno), Cyp1a2 (Rno)
- dll4: marker via orthology, IEA based on DLL4 (Hsa)
- dmbt1l: marker via orthology, IEA based on CD163 (Hsa)
- dnaja2: marker via orthology, IEA based on Dnaja2 (Rno)
- dpyd: marker via orthology, IEA based on Dpyd (Rno)
- efnb2 (ephrin B2): marker via orthology, IEA based on EFNB2 (Hsa)
- endog: marker via orthology, IEA based on Endog (Rno)
- eng: marker via orthology, IEA based on Eng (Rno)
- enpp2: marker via orthology, IEA based on Enpp2 (Rno)
- ephb4: marker via orthology, IEA based on EPHB4 (Hsa)
- epo: implicated via orthology, IEA based on EPO (Hsa)
- epor: marker via orthology, IEA based on Epor (Rno)
- f2: marker via orthology, IEA based on F2 (Hsa)
- f3 (coagulation factor III (thromboplastin, tissue factor)): implicated via orthology, IEA based on F3 (Rno)
- fadd: marker via orthology, IEA based on Fadd (Rno)
- fah: implicated via orthology, IEA based on Fah (Rno)
- fas: marker via orthology, IEA based on Fas (Rno)
- faslg: marker via orthology, IEA based on Faslg (Rno)
- fbn1 (fibrillin 1): marker via orthology, IEA based on Fbn1 (Rno)
- fech: marker via orthology, IEA based on Fech (Rno)
- fga: marker via orthology, IEA based on Fga (Rno)
- fgg: marker via orthology, IEA based on Fgg (Rno)
- fn1: implicated via orthology, IEA based on Fn1 (Rno)
- focad: implicated via orthology, IEA based on FOCAD (Hsa)
- g6pc1: marker via orthology, IEA based on G6PC1 (Hsa)
- g6pc1.2: marker via orthology, IEA based on G6PC1 (Hsa)
- g6pc1.3: marker via orthology, IEA based on G6PC1 (Hsa)
- g6pd: marker via orthology, IEA based on G6pd (Rno)
- gck: implicated via orthology, IEA based on Gck (Rno)
- gclc: implicated via orthology, IEA based on Gclc (Rno)
- gclm (glutamate-cysteine ligase, modifier subunit): marker via orthology, IEA based on Gclm (Rno)
- gfer: implicated via orthology, IEA based on GFER (Hsa), Gfer (Rno) | marker via orthology, IEA based on Gfer (Rno)
- ggt1: marker via orthology, IEA based on Ggt1 (Rno)
- gpt: marker via orthology, IEA based on Gpt (Rno)
- gpt2 (glutamic-pyruvate transaminase (alanine aminotransferase) 2): marker via orthology, IEA based on Gpt2 (Rno)
- gpx1: implicated via orthology, IEA based on Gpx1 (Rno)
- gsk3b: implicated via orthology, IEA based on Gsk3b (Rno)
- gsr: marker via orthology, IEA based on Gsr (Rno)
- gsta4: marker via orthology, IEA based on Gsta4 (Rno)
- gstm1 (glutathione S-transferase mu 1): marker via orthology, IEA based on Gstm1 (Rno) | implicated via orthology, IEA based on GSTM1 (Hsa)
- gstt1: implicated via orthology, IEA based on GSTT1 (Hsa)
- h2ac16: implicated via orthology, IEA based on H2ax (Rno)
- h2ax: implicated via orthology, IEA based on H2ax (Rno)
- h2ax.2: implicated via orthology, IEA based on H2ax (Rno)
- hamp: marker via orthology, IEA based on Hamp (Rno)
- hbe1: implicated via orthology, IEA based on HBB (Hsa)
- hbe1.2: implicated via orthology, IEA based on HBB (Hsa)
- hbg2: implicated via orthology, IEA based on HBB (Hsa)
- hgf: implicated via orthology, IEA based on HGF (Hsa)
- hmbs: marker via orthology, IEA based on Hmbs (Rno)
- hmgb1: marker via orthology, IEA based on Hmgb1 (Rno)
- hmox1: marker via orthology, IEA based on Hmox1 (Rno)
- hnf1a: marker via orthology, IEA based on HNF1A (Hsa), Hnf1a (Rno) | implicated via orthology, IEA based on HNF1A (Hsa), Hnf1a (Rno)
- hspa8: marker via orthology, IEA based on Hspa8 (Rno)
- hspb1 (heat shock protein family B (small) member 1): marker via orthology, IEA based on Hspb1 (Rno)
- ikbkg: implicated via orthology, IEA based on Ikbkg (Rno)
- il10 (interleukin 10): implicated via orthology, IEA based on Il10 (Rno)
- il18: marker via orthology, IEA based on Il18 (Rno)
- il18bp: marker via orthology, IEA based on Il18bp (Rno)
- il1b: implicated via orthology, IEA based on Il1b (Rno)
- il6: marker via orthology, IEA based on Il6 (Rno)
- ireb2: marker via orthology, IEA based on Ireb2 (Rno)
- jak2: implicated via orthology, IEA based on Jak2 (Rno)
- krt18: implicated via orthology, IEA based on KRT18 (Hsa) | marker via orthology, IEA based on KRT18 (Hsa)
- krt8: implicated via orthology, IEA based on KRT8 (Hsa)
- lcat: marker via orthology, IEA based on Lcat (Rno)
- lipc: marker via orthology, IEA based on Lipc (Rno)
- LOC100127860: marker via orthology, IEA based on Mgst2 (Rno)
- LOC100135405: marker via orthology, IEA based on Comt (Rno)
- LOC100485319: marker via orthology, IEA based on Muc4 (Rno)
- LOC100485927 (toll-like receptor 2 type-2): marker via orthology, IEA based on Tlr2 (Rno)
- LOC100490385: marker via orthology, IEA based on Gstp1 (Rno) | implicated via orthology, IEA based on GSTP1 (Hsa)
- LOC100490728: implicated via orthology, IEA based on HFE (Hsa)
- LOC100491968: marker via orthology, IEA based on C3 (Rno)
- LOC100492134: marker via orthology, IEA based on C3 (Rno)
- LOC100492966: marker via orthology, IEA based on C3 (Rno)
- LOC100494106: implicated via orthology, IEA based on CYP2D6 (Hsa)
- LOC100494743: marker via orthology, IEA based on Icam1 (Rno)
- LOC100494903: marker via orthology, IEA based on Icam1 (Rno)
- LOC100495359: implicated via orthology, IEA based on CYP2D6 (Hsa)
- LOC100495518: implicated via orthology, IEA based on CYP2D6 (Hsa)
- LOC100496158: marker via orthology, IEA based on Gsta4 (Rno)
- LOC100496716: marker via orthology, IEA based on Il18 (Rno)
- LOC100497496: implicated via orthology, IEA based on CFH (Hsa)
- LOC100497748: implicated via orthology, IEA based on THBD (Hsa)
- LOC100497762: marker via orthology, IEA based on C3 (Rno)
- LOC100497914: marker via orthology, IEA based on C3 (Rno)
- LOC101730710: implicated via orthology, IEA based on GSTP1 (Hsa) | marker via orthology, IEA based on Gstp1 (Rno)
- LOC101731511: implicated via orthology, IEA based on CYP2D6 (Hsa)
- LOC101734099 (complement C3): marker via orthology, IEA based on C3 (Rno)
- LOC101735171: implicated via orthology, IEA based on HBB (Hsa)
- LOC105946938: implicated via orthology, IEA based on Il1b (Rno)
- LOC108644500: marker via orthology, IEA based on Icam1 (Rno)
- LOC108646250: marker via orthology, IEA based on C3 (Rno)
- LOC116406461: implicated via orthology, IEA based on UGT1A1 (Hsa)
- LOC116410450 (cytochrome P450 2D20-like): implicated via orthology, IEA based on CYP2D6 (Hsa)
- lpl: marker via orthology, IEA based on Lpl (Rno)
- ltc4s: marker via orthology, IEA based on Ltc4s (Rno)
- ltc4s.2: marker via orthology, IEA based on Ltc4s (Rno)
- mapk8: marker via orthology, IEA based on Mapk8 (Rno)
- mars1: implicated via orthology, IEA based on MARS1 (Hsa)
- mbl2: implicated via orthology, IEA based on MBL2 (Hsa)
- mdh1: marker via orthology, IEA based on Mdh1 (Rno)
- mdm2: marker via orthology, IEA based on Mdm2 (Rno)
- mfn2 (mitofusin 2): marker via orthology, IEA based on Mfn2 (Rno)
- mgst2: marker via orthology, IEA based on Mgst2 (Rno)
- mgst3: marker via orthology, IEA based on Mgst3 (Rno)
- mhc1-uaa: implicated via orthology, IEA based on HFE (Hsa)
- mhc1-uba1.2: implicated via orthology, IEA based on HFE (Hsa)
- mhc1-uba12: implicated via orthology, IEA based on HFE (Hsa)
- mhc1-uba13: implicated via orthology, IEA based on HFE (Hsa)
- mhc1-uba13.2: implicated via orthology, IEA based on HFE (Hsa)
- mhc1-uba13.3: implicated via orthology, IEA based on HFE (Hsa)
- mhc1-uba13.4: implicated via orthology, IEA based on HFE (Hsa)
- mhc1-uba14: implicated via orthology, IEA based on HFE (Hsa)
- mhc1-uba15: implicated via orthology, IEA based on HFE (Hsa)
- mhc1-uba16: implicated via orthology, IEA based on HFE (Hsa)
- mhc1-uba16.2: implicated via orthology, IEA based on HFE (Hsa)
- mhc1-uba16.3: implicated via orthology, IEA based on HFE (Hsa)
- mhc1-uba2.2 (major histocompatibility complex, class 1, UB alpha chain, subfamily 2, member 2): implicated via orthology, IEA based on HFE (Hsa)
- mhc1-uba4: implicated via orthology, IEA based on HFE (Hsa)
- mhc1-uba5: implicated via orthology, IEA based on HFE (Hsa)
- mhc1-uba6: implicated via orthology, IEA based on HFE (Hsa)
- mhc1-uba7.2: implicated via orthology, IEA based on HFE (Hsa)
- mhc1-uba7.3: implicated via orthology, IEA based on HFE (Hsa)
- mhc1-uba7.4: implicated via orthology, IEA based on HFE (Hsa)
- mhc1-uba7.5 (major histocompatibility complex, class 1, UB alpha chain, subfamily 7, member 5): implicated via orthology, IEA based on HFE (Hsa)
- mhc1-uba7.6: implicated via orthology, IEA based on HFE (Hsa)
- mhc1-uca: implicated via orthology, IEA based on HFE (Hsa)
- mhc1-uda: implicated via orthology, IEA based on HFE (Hsa)
- mhc2-daa: implicated via orthology, IEA based on HLA-DQA1 (Hsa)
- mhc2-dab: marker via orthology, IEA based on HLA-DPB1 (Hsa) | implicated via orthology, IEA based on HLA-DQB1 (Hsa)
- mmp15: marker via orthology, IEA based on Mmp15 (Rno)
- mmp9.2: marker via orthology, IEA based on Mmp9 (Rno)
- mr1l: implicated via orthology, IEA based on HFE (Hsa)
- mthfr: implicated via orthology, IEA based on MTHFR (Hsa)
- muc1: marker via orthology, IEA based on Muc1 (Rno)
- muc4: marker via orthology, IEA based on Muc4 (Rno)
- muc4.2: marker via orthology, IEA based on Muc4 (Rno)
- mx1: implicated via orthology, IEA based on MX1 (Hsa)
- myc: marker via orthology, IEA based on Myc (Rno)
- myd88: marker via orthology, IEA based on Myd88 (Rno)
- nfe2l2: marker via orthology, IEA based on Nfe2l2 (Rno)
- nfkb1: marker via orthology, IEA based on Nfkb1 (Rno) | implicated via orthology, IEA based on NFKB1 (Hsa)
- nfkbia: marker via orthology, IEA based on Nfkbia (Rno)
- nos2: marker via orthology, IEA based on Nos2 (Rno)
- nos3: marker via orthology, IEA based on Nos3 (Rno)
- notch1: marker via orthology, IEA based on NOTCH1 (Hsa)
- npm1: marker via orthology, IEA based on Npm1 (Rno)
- nqo1: implicated via orthology, IEA based on Nqo1 (Rno)
- nr1h4 (nuclear receptor subfamily 1 group H member 4): marker via orthology, IEA based on Nr1h4 (Rno)
- nr1i2: implicated via orthology, IEA based on NR1I2 (Hsa)
- nudt1: marker via orthology, IEA based on Nudt1 (Rno)
- otc (ornithine transcarbamylase): marker via orthology, IEA based on Otc (Rno)
- pck1: implicated via orthology, IEA based on PCK1 (Hsa)
- pcna: marker via orthology, IEA based on Pcna (Rno)
- pdgfb: marker via orthology, IEA based on Pdgfb (Rno)
- polg (polymerase (DNA) gamma, catalytic subunit): implicated via orthology, IEA based on POLG (Hsa), Polg (Rno)
- ppox: implicated via orthology, IEA based on PPOX (Hsa)
- prkaa1: marker via orthology, IEA based on Prkaa1 (Rno)
- prkcsh (PRKCSH beta subunit of glucosidase II): implicated via orthology, IEA based on PRKCSH (Hsa)
- proc: marker via orthology, IEA based on PROC (Hsa)
- prtn3: implicated via orthology, IEA based on Elane (Rno)
- ptgs2: marker via orthology, IEA based on Ptgs2 (Rno)
- pygl: implicated via orthology, IEA based on PYGL (Hsa), Pygl (Rno)
- rela: marker via orthology, IEA based on Rela (Rno)
- rps10 (ribosomal protein S10): marker via orthology, IEA based on Rps10 (Rno)
- rps6: marker via orthology, IEA based on Rps6 (Rno)
- rps9: marker via orthology, IEA based on Rps9 (Rno)
- scarb1: marker via orthology, IEA based on Scarb1 (Rno)
- sco1: implicated via orthology, IEA based on SCO1 (Sce)
- sco2: implicated via orthology, IEA based on SCO1 (Sce)
- selplg: implicated via orthology, IEA based on Selplg (Rno)
- serpina1: implicated via orthology, IEA based on SERPINA1 (Hsa) | marker via orthology, IEA based on Serpina1 (Rno)
- serpinc1: marker via orthology, IEA based on Serpinc1 (Rno) | implicated via orthology, IEA based on SERPINC1 (Hsa)
- serpine1: implicated via orthology, IEA based on SERPINE1 (Hsa) | marker via orthology, IEA based on Serpine1 (Rno)
- sirt1: marker via orthology, IEA based on Sirt1 (Rno)
- slc10a1: marker via orthology, IEA based on Slc10a1 (Rno)
- slc7a5 (solute carrier family 7 member 5): marker via orthology, IEA based on Slc7a5 (Rno)
- sod1: implicated via orthology, IEA based on SOD1 (Hsa)
- sod2: implicated via orthology, IEA based on Sod2 (Rno); IEA based on SOD2 (Hsa)
- sod3: implicated via orthology, IEA based on SOD3 (Hsa)
- ssu72: implicated via orthology, IEA based on Ssu72 (Mmu)
- stat3: implicated via orthology, IEA based on Stat3 (Rno)
- stat3.2: implicated via orthology, IEA based on Stat3 (Rno)
- svep1l: implicated via orthology, IEA based on CFH (Hsa)
- tek: marker via orthology, IEA based on TEK (Hsa)
- tert: implicated via orthology, IEA based on TERT (Hsa)
- thbd: implicated via orthology, IEA based on THBD (Hsa)
- tlr2: marker via orthology, IEA based on Tlr2 (Rno)
- tlr9: marker via orthology, IEA based on TLR9 (Hsa)
- tnf (tumor necrosis factor): marker via orthology, IEA based on Tnf (Rno) | implicated via orthology, IEA based on TNF (Hsa), Tnf (Rno)
- tnfrsf1a: marker via orthology, IEA based on Tnfrsf1a (Rno)
- tradd: marker via orthology, IEA based on Tradd (Rno)
- trmu: implicated via orthology, IEA based on Trmu (Mmu)
- ucp2: marker via orthology, IEA based on Ucp2 (Rno)
- ugt1a1: implicated via orthology, IEA based on UGT1A1 (Hsa)
- urod: marker via orthology, IEA based on Urod (Rno)
- vegfa: implicated via orthology, IEA based on VEGFA (Hsa), Vegfa (Rno) | marker via orthology, IEA based on Vegfa (Rno)
- vegfb: marker via orthology, IEA based on Vegfa (Rno) | implicated via orthology, IEA based on VEGFA (Hsa), Vegfa (Rno)
- vwf: marker via orthology, IEA based on Vwf (Rno)
- XB22062350: implicated via orthology, IEA based on NAT2 (Hsa)
- XB5745823: implicated via orthology, IEA based on HBB (Hsa)
- XB5769266: implicated via orthology, IEA based on CYP2D6 (Hsa)
- xdh (xanthine dehydrogenase): marker via orthology, IEA based on Xdh (Rno)
